Organism: Rattus norvegicus
Source: Gene Ontology annotations
Aspect: cellular component
Evidence codes: ISO sequence orthology

Genes annotated directly (3):
- C1qb: part of, ISO
- C1qa: part of, ISO
- C1qc: part of, ISO

GO term: complement component C1q complex
A protein-containing complex composed of six subunits of each of the three homologous polypeptide chains C1QA, C1QB, and C1QB. It is a subunit of the complement C1 complex. In addition to complement activation, C1q appears to have roles in homeostasis and cellular development, superoxide (O2-) production by neutrophils, blood coagulation and neurological synapse pruning.
Identifier: GO:0062167
Synonyms: C1q; Complement 1q
Parent terms: is a extracellular protein-containing complex
